# TSPAN15

Organism: Homo sapiens
Source: Enrichr library BioPlex 2017
Set type: proteins that physically interact with the named protein or belong to its complex
Resource: http://bioplex.hms.harvard.edu/

Genes (16):
- FZD10 (frizzled class receptor 10)
- CLCC1 (chloride channel CLIC like 1)
- C3AR1 (complement C3a receptor 1)
- TACR1 (tachykinin receptor 1)
- RETREG3 (reticulophagy regulator family member 3)
- P2RY12 (purinergic receptor P2Y12)
- TSPAN2 (tetraspanin 2)
- SLC22A16 (solute carrier family 22 member 16)
- SYPL2 (synaptophysin like 2)
- ADGRE5 (adhesion G protein-coupled receptor E5)
- SLC7A1 (solute carrier family 7 member 1)
- LPAR6 (lysophosphatidic acid receptor 6)
- HTR3A (5-hydroxytryptamine receptor 3A)
- IPPK (inositol-pentakisphosphate 2-kinase)
- GYPB (glycophorin B (MNS blood group))
- AGTR1 (angiotensin II receptor type 1)
